PRODH2 (Homo sapiens): relations recorded in MSigDB transcription factor motif sets

PRODH2 has its expression controlled by HNF1A; HNF4A; NR2F2; PITX2; PPARA [PMID 19710929]; VSX1.